regulation of blood coagulation (GO:0030193)
Mus musculus, miEAA, GO Annotations indirect mature

microRNAs (26):
mmu-miR-1192, mmu-miR-124-3p, mmu-miR-150-5p, mmu-miR-17-5p, mmu-miR-185-5p, mmu-miR-1971, mmu-miR-1981-5p, mmu-miR-19b-3p, mmu-miR-203-3p, mmu-miR-204-5p, mmu-miR-223-3p, mmu-miR-26a-5p, mmu-miR-297a-5p, mmu-miR-301b-3p, mmu-miR-3065-5p, mmu-miR-3110-5p, mmu-miR-329-3p, mmu-miR-340-5p, mmu-miR-3473a, mmu-miR-362-3p, mmu-miR-362-5p, mmu-miR-466q, mmu-miR-495-3p, mmu-miR-5125, mmu-miR-5127,
mmu-miR-882
